RO4595655-000
Homo sapiens, Probes & Drugs

Targets (11):
- CLK4 (CDC like kinase 4): inhibitor; biochemical pActivity 5.85
- PAK4 (p21 (RAC1) activated kinase 4): inhibitor; biochemical pActivity 5.87
- CCND1 (cyclin D1): biochemical pActivity 8.22
- CDK16 (cyclin dependent kinase 16): inhibitor; biochemical pActivity 5.82
- CDK17 (cyclin dependent kinase 17): inhibitor; biochemical pActivity 5.73
- STK4 (serine/threonine kinase 4): inhibitor; biochemical pActivity 5.77
- CDK4 (cyclin dependent kinase 4): biochemical pActivity 8.22
- STK3 (serine/threonine kinase 3): inhibitor; biochemical pActivity 5.64
- CDK1 (cyclin dependent kinase 1): biochemical pActivity 7.85
- ATM (ATM serine/threonine kinase): inhibitor; biochemical pActivity 6.8
- CDK2 (cyclin dependent kinase 2): inhibitor; biochemical pActivity 5.92
